Organism: Xenopus laevis
Source: Xenbase phenotype annotations

Genes whose perturbation gives this phenotype (5):
- atp6v0c.L (ATPase, H+ transporting, lysosomal 16kDa, V0 subunit c L homeolog): mRNA injection PMID:21761475
- smarca5.S (SNF2 related chromatin remodeling ATPase 5 S homeolog): morpholino injection PMID:16169710
- atp6v0c.S (ATPase, H+ transporting, lysosomal 16kDa, V0 subunit c S homeolog): mRNA injection PMID:21761475
- smarca5.L (SNF2 related chromatin remodeling ATPase 5 L homeolog): morpholino injection PMID:16169710
- notch1.L (notch 1 receptor L homeolog): mRNA injection PMID:31899211

Phenotype: abnormal brain morphology
Any unspecified morphological anomaly of the brain, such as, for example, abnormal shape or colour.
Identifier: XPO:0101801
Synonyms: abnormal morphology of brain
